Liver Fibrosis MP:0003333
Mus musculus, Enrichr library MGI Mammalian Phenotype Level 4 2024

Set type: genes associated with a phenotype
Resource: http://www.informatics.jax.org/

Genes (58):
Rassf2 Ncoa5 Rpgrip1l Lgals3 Relb S100a16 Tnip1 Ldlr Anks6 Plg Alms1 Agl Plau Hmox1 Cbs Plaur Pkd2 Nadk2 Golga2 Acot12 Mks1 Cys1 Asah1 Hc Glmp
Bcs1l Pgrmc1 Mir122 Habp2 Neu2 Entpd1 Ift88 Aldob Mc4r Mrps34 Pygl Lrp6 Ahr Nos2 Il5 Mfsd1 Proc Serpine1 Lep Lepr F5 Rnf139 Ltbp1 Sidt2 Rela
Pkhd1 Abcb4 Sirt3 Amfr Tet2 Gbe1 ATP5MF-PTCD1 Xylt2
